Disease: Acute Kidney Injury
Species: Homo sapiens
Database: Comparative Toxicogenomics Database
Identifier: MESH:D058186

Marker or mechanism genes (108):
- HP (haptoglobin): PMID 28885000
- MTHFR (methylenetetrahydrofolate reductase): PMID 17387702
- NOS3 (nitric oxide synthase 3): PMID 9788586
- ZNF644 (zinc finger protein 644): PMID 36052886
- MIRLET7I (microRNA let-7i): PMID 30682439
- A2M (alpha-2-macroglobulin): PMID 23052191
- MIR143 (microRNA 143): PMID 30682439
- MIR146B (microRNA 146b): PMID 30682439
- HEXB (hexosaminidase subunit beta): PMID 22005293
- HSPA1A (heat shock protein family A (Hsp70) member 1A): PMID 12690470, 19546256
- C3 (complement C3): PMID 28885000
- LRG1 (leucine rich alpha-2-glycoprotein 1): PMID 34677723
- NPPA (natriuretic peptide A): PMID 1825077, 19298916, 2948068
- LY6: PMID 8305641
- B2M (beta-2-microglobulin): PMID 22005293, 2689182, 28885000
- VEGFA (vascular endothelial growth factor A): PMID 20943766, 22808199
- LRP2 (LDL receptor related protein 2): PMID 29286200
- BDKRB2 (bradykinin receptor B2): PMID 24975837
- NQO1 (NAD(P)H quinone dehydrogenase 1): PMID 26723870
- CYP1B1 (cytochrome P450 family 1 subfamily B member 1): PMID 35678542
- TTR (transthyretin): PMID 28885000
- GPNMB (glycoprotein nmb): PMID 23052191
- G6PD (glucose-6-phosphate dehydrogenase): PMID 4794122, 602954, 734759
- SPP1 (secreted phosphoprotein 1): PMID 11274264, 20623750
- AFM (afamin): PMID 28885000
- TFF3 (trefoil factor 3): PMID 23052191
- MIR122 (microRNA 122): PMID 30682439
- HBG2 (hemoglobin subunit gamma 2): PMID 562503, 851170
- FSTL1 (follistatin like 1): PMID 20861081
- GSTM2 (glutathione S-transferase mu 2): PMID 20623750
- HAVCR1 (hepatitis A virus cellular receptor 1): PMID 20118187, 21259293, 21835770, 22005293, 23052191
- IL20 (interleukin 20): PMID 18496552
- CD44 (CD44 molecule (IN blood group)): PMID 23052191
- TLR2 (toll like receptor 2): PMID 29286200
- CP (ceruloplasmin): PMID 28885000
- ALB (albumin): PMID 2048579, 21259293, 24361871, 28885000
- IGG-2A: PMID 28885000
- CYP2D6 (cytochrome P450 family 2 subfamily D member 6 (gene/pseudogene)): PMID 19814645
- CCT7 (chaperonin containing TCP1 subunit 7): PMID 31825490
- TF (transferrin): PMID 28885000
- ORM1 (orosomucoid 1): PMID 28885000
- TP53 (tumor protein p53): PMID 20603111
- NOS2 (nitric oxide synthase 2): PMID 9810145
- AVP (arginine vasopressin): PMID 2139164
- TLR4 (toll like receptor 4): PMID 29286200
- HBEGF (heparin binding EGF like growth factor): PMID 7635938
- CLU (clusterin): PMID 20118187, 20623750, 22005293, 23052191, 24361871
- PLG (plasminogen): PMID 28885000
- SLC22A12 (solute carrier family 22 member 12): PMID 14655203
- MIR26A1 (microRNA 26a-1): PMID 30682439
- RUP2: PMID 28885000
- SIRT1 (sirtuin 1): PMID 21416250
- SLC11A1 (solute carrier family 11 member 1): PMID 20623750
- MIR30D (microRNA 30d): PMID 30682439
- MIR3473: PMID 30682439
- SOD1 (superoxide dismutase 1): PMID 28885000
- UGT1A9 (UDP glucuronosyltransferase family 1 member A9): PMID 20623750
- MIR335 (microRNA 335): PMID 36052886
- MIR148A (microRNA 148a): PMID 30682439
- SLC22A24 (solute carrier family 22 member 24): PMID 23649842, 26230185
- UGT1A1 (UDP glucuronosyltransferase family 1 member A1): PMID 3864191
- CES1C: PMID 28885000
- GAS6 (growth arrest specific 6): PMID 19564549
- ATP5F1B (ATP synthase F1 subunit beta): PMID 25666834
- MIR30A (microRNA 30a): PMID 30682439
- MIR486-1 (microRNA 486-1): PMID 30682439, 35279909
- TNF (tumor necrosis factor): PMID 16595132, 18460982, 20623750
- LCN2 (lipocalin 2): PMID 20623750, 22005293, 23052191, 27888128, 28885000
- CYP2C19 (cytochrome P450 family 2 subfamily C member 19): PMID 19814645
- NFE2L2 (NFE2 like bZIP transcription factor 2): PMID 24958931
- GSTP1 (glutathione S-transferase pi 1): PMID 20623750
- MIR151A (microRNA 151a): PMID 30682439
- CYP3A23-3A1: PMID 20623750
- RAPGEF3 (Rap guanine nucleotide exchange factor 3): PMID 21745194
- TNFRSF12A (TNF receptor superfamily member 12A): PMID 23052191
- CCR5 (C-C motif chemokine receptor 5): PMID 26055553
- SERPINA1 (serpin family A member 1): PMID 28885000
- MIR152 (microRNA 152): PMID 32583487
- GC (GC vitamin D binding protein): PMID 28885000
- CYP2C9 (cytochrome P450 family 2 subfamily C member 9): PMID 19814645
- IFNA2 (interferon alpha 2): PMID 12810204
- HIPK1 (homeodomain interacting protein kinase 1): PMID 36052886
- GSK3B (glycogen synthase kinase 3 beta): PMID 22785175, 38014886
- AHSG (alpha 2-HS glycoprotein): PMID 28885000
- EDN1 (endothelin 1): PMID 9788586
- MIR140 (microRNA 140): PMID 30682439
- HPX (hemopexin): PMID 28885000
- MIR23A (microRNA 23a): PMID 30682439
- UGT2B: PMID 35678542
- OCLN (occludin): PMID 19766176
- IL10 (interleukin 10): PMID 18460982
- MASP1 (MBL associated serine protease 1): PMID 28885000
- MUG1: PMID 28885000
- MIR10A (microRNA 10a): PMID 30682439
- MIR25 (microRNA 25): PMID 30682439
- TGFBR1 (transforming growth factor beta receptor 1): PMID 34677723
- MIR192 (microRNA 192): PMID 30682439
- MIR99A (microRNA 99a): PMID 30682439
- MPO (myeloperoxidase): PMID 20623750
- AMBP (alpha-1-microglobulin/bikunin precursor): PMID 28885000, 8963945
- TGFB1 (transforming growth factor beta 1): PMID 10469268
- CST3 (cystatin C): PMID 22005293, 28885000
- MIR215 (microRNA 215): PMID 30682439
- NFKB1 (nuclear factor kappa B subunit 1): PMID 29286200
- BAX (BCL2 associated X, apoptosis regulator): PMID 20623750
- INS (insulin): PMID 12243603
- GSTA1 (glutathione S-transferase alpha 1): PMID 28885000
- PPARG (peroxisome proliferator activated receptor gamma): PMID 20623750, 24011919, 24433871

Therapeutic target genes (22):
- ALB (albumin): PMID 2048579, 21259293, 24361871, 28885000
- AMBP (alpha-1-microglobulin/bikunin precursor): PMID 28885000, 8963945
- AMN (amnion associated transmembrane protein): PMID 20514524
- EGFR (epidermal growth factor receptor): PMID 14638913
- EPHX2 (epoxide hydrolase 2): PMID 26165641
- EPO (erythropoietin): PMID 21847101, 24561306
- GFER (growth factor, augmenter of liver regeneration): PMID 20030531
- GSK3B (glycogen synthase kinase 3 beta): PMID 22785175, 38014886
- HMOX1 (heme oxygenase 1): PMID 21048024
- IFI35 (interferon induced protein 35): PMID 40654249
- IGF1 (insulin like growth factor 1): PMID 7540432
- IGFBP1 (insulin like growth factor binding protein 1): PMID 7540432
- IL6 (interleukin 6): PMID 21570986
- KLK1 (kallikrein 1): PMID 18227104
- KNG1 (kininogen 1): PMID 3015452, 513486
- MCOLN1 (mucolipin TRP cation channel 1): PMID 38097005
- MIR486-1 (microRNA 486-1): PMID 30682439, 35279909
- NPPA (natriuretic peptide A): PMID 1825077, 19298916, 2948068
- POMC (proopiomelanocortin): PMID 17216604
- PPARG (peroxisome proliferator activated receptor gamma): PMID 20623750, 24011919, 24433871
- UOX (urate oxidase (pseudogene)): PMID 16313266
- VEGFA (vascular endothelial growth factor A): PMID 20943766, 22808199
